# PD228109

Organism: Homo sapiens
Source: Probes & Drugs

Targets (9):
- FTL (ferritin light chain): biochemical pActivity 4.6
- MAPT (microtubule associated protein tau): biochemical pActivity 4.55
- SMN1 (survival of motor neuron 1, telomeric): biochemical pActivity 4.9
- RORC (RAR related orphan receptor C): biochemical pActivity 6.05
- TP53 (tumor protein p53): biochemical pActivity 4.9
- GFER (growth factor, augmenter of liver regeneration): biochemical pActivity 5.94
- RAB9A (RAB9A, member RAS oncogene family): biochemical pActivity 5.8
- NPC1 (NPC intracellular cholesterol transporter 1): biochemical pActivity 5.6
- HTT (huntingtin): biochemical pActivity 5.5
